Organism: Homo sapiens
Source: Enrichr library Rummagene signatures
Set type: gene sets mined from supplementary tables of open-access papers
Resource: https://rummagene.com/

Labelled down (22):
- ATP2B2 (ATPase plasma membrane Ca2+ transporting 2)
- ATP6V0D1 (ATPase H+ transporting V0 subunit d1)
- ATP6V1G1 (ATPase H+ transporting V1 subunit G1)
- B4GALT6 (beta-1,4-galactosyltransferase 6)
- CHRNB3 (cholinergic receptor nicotinic beta 3 subunit)
- COX7A2L (cytochrome c oxidase subunit 7A2 like)
- DNM1L (dynamin 1L)
- DYNC1I1 (dynein cytoplasmic 1 intermediate chain 1)
- DZIP3 (DAZ interacting zinc finger protein 3)
- HMGCS1 (3-hydroxy-3-methylglutaryl-CoA synthase 1)
- KIF5A (kinesin family member 5A)
- MTX2 (metaxin 2)
- NDUFV2 (NADH:ubiquinone oxidoreductase core subunit V2)
- NME1 (NME/NM23 nucleoside diphosphate kinase 1)
- PI4K2A (phosphatidylinositol 4-kinase type 2 alpha)
- PJA2 (praja ring finger ubiquitin ligase 2)
- PPP2R5C (protein phosphatase 2 regulatory subunit B'gamma)
- RANBP9 (RAN binding protein 9)
- SLC25A4 (solute carrier family 25 member 4)
- SRD5A1 (steroid 5 alpha-reductase 1)
- TUBB4B (tubulin beta 4B class IVb)
- VDAC3 (voltage dependent anion channel 3)

Gene list: PMC7674452-41598 2020 76891 MOESM1 ESM.xlsx-Enrichment Down-Reg genes-Unnamed 22
Study: PMC7674452
